PSPN
Homo sapiens, Harmonizome dataset Pathway Commons Protein-Protein Interactions

persephin. The protein encoded by this gene is a neurotrophic factor, belonging to the GDNF family. Neurotrophic factors are important for the proper development and maintenance of the nervous system. These factors promote neuronal survival and can prevent the neuronal degeneration associated with injury, toxin exposure, or neurodegenerative disease. The encoded protein has amino acid similarity to its other family members, glial cell line-derived neurotrophic factor and neurturin. This gene product promotes the survival of ventral midbrain dopaminergic neurons in culture and prevents their degeneration after 6-hydroxydopamine treatment in vivo. [provided by RefSeq, Jul 2008] (NCBI Entrez Gene Database, 5623)

Link: http://www.ncbi.nlm.nih.gov/gene/5623
Set type: interacting protein
Association: protein-protein associations from low-throughput or high-throughput protein-protein interaction data
Measurement: association by data aggregation

Genes (2):
- GFRA4 (GDNF family receptor alpha 4)
- RET (ret proto-oncogene)
